# Ciliary_body

Organism: Homo sapiens
Source: Enrichr library Jensen TISSUES
Set type: genes or proteins expressed in a tissue or cell type
Resource: http://tissues.jensenlab.org/

Genes (16):
- ADAMTSL4 (ADAMTS like 4)
- BEST2 (bestrophin 2)
- C1orf141 (chromosome 1 open reading frame 141)
- GJB6 (gap junction protein beta 6)
- MFRP (membrane frizzled-related protein)
- OLFM3 (olfactomedin 3)
- OPTC (opticin)
- OPTN (optineurin)
- PAX6 (paired box 6)
- PSORS1C3 (psoriasis susceptibility 1 candidate 3)
- RBP3 (retinol binding protein 3)
- RRM1 (ribonucleotide reductase catalytic subunit M1)
- TAC1 (tachykinin precursor 1)
- VSX2 (visual system homeobox 2)
- WDR36 (WD repeat domain 36)
- XK (X-linked Kx blood group antigen, Kell and VPS13A binding protein)
